Isosakuranetin
Homo sapiens, Probes & Drugs

Targets (6):
- CYP1A1 (cytochrome P450 family 1 subfamily A member 1): biochemical pActivity 5.66
- CYP1A2 (cytochrome P450 family 1 subfamily A member 2): biochemical pActivity 5.5
- CYP1B1 (cytochrome P450 family 1 subfamily B member 1): biochemical pActivity 5.99
- FTL (ferritin light chain): biochemical pActivity 4.65
- RORC (RAR related orphan receptor C): biochemical pActivity 4.9
- TRPM3 (transient receptor potential cation channel subfamily M member 3): blocker; biochemical pActivity 7.3
